Organism: Homo sapiens
Source: Enrichr library Rummagene transcription factors
Set type: gene sets mined from supplementary tables of open-access papers
Resource: https://rummagene.com/

Genes (105):
RABEP1 PLK1 PTPRD RAD51B PTCH1 POLH POLK POLE RANBP17 PMS1 PCSK7 RAD23B POLE3 PDGFRA PIK3CA PMS2 PPP2R5D PRKD1 PSIP1 PRRC2C POLQ PSMD4 PCM1 PPP2R5C PRIM2
PIM1 RAD1 PAX6 POLB PTEN PRKD3 RAD54L PRDX5 RALGDS PTK2 PRF1 PRIM1 RAD23A RAD17 POLA2 PPP2R5A PBRM1 POLI POLE2 PRKD2 PIK3R1 RAD54B POLE4 PPP2R1A PIAS1
POU5F1 POLG PRKAR1A POLA1 RAF1 PRDM1 RAD50 POLM PDGFRB PAX5 PRKDC PTK2B PDCD1LG2 PDPK2P PTPN11 PRDX3 POLD3 PLAG1 RAD18 PRRC2A PCNA PIAS4 PDGFB PRDM16 RAP1GDS1
PPARG PER1 POLL POLN POU2AF1 RAD51 RAD51C RAD52 PRDX4 PHOX2B PAX7 RAD9B PIF1 PRCC PICALM RAD51D PML RAD9A POLD2 PHF6 PIAS3 PDE4DIP PRRX1 PDPK1 PBX1
POU5F1B PAX8 POLD1 POLD4 PAX3

Gene list: PMC5949367-Table 1.DOCX-0-PAX2 PAX2
Study: PMC5949367
